Organism: Mus musculus
Source: miEAA, GO Annotations indirect mature

microRNAs (3):
- mmu-miR-301b-3p
- mmu-miR-19b-3p
- mmu-miR-24-3p

microRNA set: D3 dopamine receptor binding (GO:0031750)
